regulation of endothelial cell migration
Rattus norvegicus, Gene Ontology annotations

Any process that modulates the rate, frequency, or extent of the orderly movement of an endothelial cell into the extracellular matrix to form an endothelium.

Identifier: GO:0010594
Parent terms: is a regulation of cell migration
Regulates: regulates endothelial cell migration
Child terms with annotated genes: positive regulation of endothelial cell migration (142); negative regulation of endothelial cell migration (103); regulation of blood vessel endothelial cell migration (167); regulation of endothelial cell chemotaxis (26)
Aspect: biological process
Evidence codes: IEA electronic annotation; ISO sequence orthology; ISS sequence or structural similarity

Genes annotated directly (10):
- Sema4a (semaphorin 4A): involved in, IEA; ISO
- Bmper (BMP-binding endothelial regulator): involved in, IEA; ISO
- Ptn (pleiotrophin): involved in, ISS
- Mir218-1 (microRNA 218-1): acts upstream of or within, ISO
- Rhoj (ras homolog family member J): involved in, ISO
- Ceacam1 (CEA cell adhesion molecule 1): involved in, ISS; ISO
- Glul (glutamate-ammonia ligase): involved in, ISS; ISO
- Emp2 (epithelial membrane protein 2): involved in, ISS; ISO
- Pdpk1 (3-phosphoinositide dependent protein kinase-1): involved in, ISO
- Mir218-2 (microRNA 218-2): acts upstream of or within, ISO

Further genes annotated to more specific terms (238):
Abl1, Acvrl1, Adam17, Adgra2, Adgrb1, Adora2b, Ager, Agt, Akt1, Akt2, Akt3, Alox12, Amot, Amotl1, Angpt1, Angpt2, Angpt4, Anxa1, Anxa3, Apoe, Apoh, Atoh8, Atp2b4, Atp5f1a, Atp5f1b,
Bcar1, Bcas3, Bmp10, Bsg, Calr, Card10, Ccbe1, Cd40, Cib1, Cripto, Csnk2b, Cxcl13, Dab2ip, Dcn, Dicer1, Dll4, Dnaja4, Efna1, Egf, Emc10, Epha2, Ets1, Fbxw7, Fgf1, Fgf16,
Fgf18, Fgf2, Fgf4, Fgfbp1, Fgfr1, Flt4, Foxc2, Foxp1, Fut1, Gab1, Gadd45a, Gata2, Gata3, Gdf2, Gfus, Gpi, Gpld1, Grem1, Grn, Hdac5, Hdac7, Hdac9, Hif1a, Hmgb1, Hmox1,
Hrg, Hrgl1, Hspb1, Igf1, Igf2, Itgb1bp1, Itgb3, Jcad, Jup, Kdr, Klf4, Krit1, Lcn2, Lgmn, Map2k3, Map2k5, Mecp2, Mef2c, Meox2, Met, Mir101-2, Mir101a, Mir107, Mir10a, Mir10b,
Mir126a, Mir126b, Mir129-1, Mir129-2, Mir132, Mir133b, Mir135b, Mir137, Mir143, Mir146a, Mir150, Mir152, Mir15b, Mir16-2, Mir193, Mir193a, Mir196a1, Mir196a2, Mir199a2, Mir19b1, Mir19b2, Mir200a, Mir200b, Mir200c, Mir204,
Mir205, Mir206, Mir20a, Mir21, Mir210, Mir212, Mir22, Mir221, Mir23a, Mir24-1, Mir24-2, Mir26a1, Mir27a, Mir27b, Mir296, Mir29a, Mir29b-3, Mir29b1, Mir29b2, Mir30a, Mir31, Mir322, Mir322-2, Mir342, Mir361,
Mir410, Mir487b, Mir494, Mir497, Mir499a, Mir503, Mir503-2, Mir92a1, Mir92a2, Mirlet7a-2, Mirlet7a1, Mirlet7b, Mirlet7c-1, Mirlet7c-2, Mirlet7f-1, Mirlet7f-1os, Mirlet7f2, Mmrn2, Nf1, Nfe2l2, Nos3, Notch1, Nr2e1, Nr2f2, Nrp1,
Nus1, P2rx4, Patz1, Pdcd10, Pdcd6, Pdgfb, Pik3c2a, Pik3cb, Pik3cd, Pik3cg, Pik3r2, Plcg1, Plg, Plk2, Plpp3, Pparg, Prcp, Prkca, Prkd1, Prkd2, Prox1, Ptgs2, Ptk2b, Ptprm, Rac1,
Rgcc, Rhoa, Rhob, Rin2, Rras, Sash1, Sema5a, Serpinf1, Sh3bp1, Shh, Sirt1, Slit2, Smoc2, Sp1, Sp100, Sparc, Spred1, Srpx2, Stard13, Stat5a, Stc1, Svbp, Synj2bp, Tbxa2r, Tek,
Tgfb1, Tgfbr3, Thbs1, Tmem201, Tmsb4x, Tnf, Vash1, Vegfa, Vegfc, Wnt5a, Wnt7a, Zc3h12a, Zfp580
